Set: Infertility Tubal Factor
Species: Homo sapiens
Database: Harmonizome dataset DisGeNET Gene-Disease Associations
Link: https://www.disgenet.org/browser/0/1/0/C0745287
Set type: disease
Association: gene-disease associations curated from genetic association studies
Measurement: genetic association by data aggregation from genome-wide association and other genetic association studies

Genes (18):
- IL12B (interleukin 12B)
- MFN2 (mitofusin 2)
- HSPE1 (heat shock protein family E (Hsp10) member 1)
- HSPD1 (heat shock protein family D (Hsp60) member 1)
- IL12A (interleukin 12A)
- IL6 (interleukin 6)
- CCR5 (C-C motif chemokine receptor 5)
- TLR4 (toll like receptor 4)
- TNF (tumor necrosis factor)
- IFNG (interferon gamma)
- MBL2 (mannose binding lectin 2)
- KDM5D (lysine demethylase 5D)
- IL10 (interleukin 10)
- TARP (TCR gamma alternate reading frame protein)
- TLR2 (toll like receptor 2)
- HLA-DQA1 (major histocompatibility complex, class II, DQ alpha 1)
- TGFB1 (transforming growth factor beta 1)
- HSPA14 (heat shock protein family A (Hsp70) member 14)
